mitochondrial translational elongation
Gallus gallus, Gene Ontology annotations

The successive addition of amino acid residues to a nascent polypeptide chain during protein biosynthesis in a mitochondrion.

Identifier: GO:0070125
Synonyms: mitochondrial translation elongation
Parent terms: is a translational elongation; part of mitochondrial translation
Child terms with annotated genes: rescue of stalled mitochondrial ribosome (3)
Aspect: biological process
Evidence codes: IBA biological aspect of ancestor; IEA electronic annotation

Genes annotated directly (3):
- TUFM (mitochondrial translation elongation factor Tu): involved in, IBA
- MRPL44 (mitochondrial ribosomal protein L44): involved in, IBA; IEA
- GFM1 (G elongation factor mitochondrial 1): involved in, IBA; IEA

Further genes annotated to more specific terms (3):
- MTRES1 (mitochondrial transcription rescue factor 1)
- MTRFR (mitochondrial translation release factor in rescue)
- MRPL58 (mitochondrial ribosomal protein L58)
